# 18338247-SuppTable4A

Organism: Homo sapiens
Source: Harmonizome dataset GeneSigDB Published Gene Signatures
Set type: PubMedID
Association: gene-PubMedID associations by PubMedID of publication reporting gene signature
Measurement: association by data aggregation

Genes (202):
ERBIN, KIF23, RNF213, OIP5, ASF1B, HPS1, LLGL2, OPCML, CD58, DTL, TRIP13, TICAM2, SLC5A3, RGMB, HNRNPAB, FCRL4, KPNA2, METTL2A, P2RX2, ATAD2, NET1, STRN, CAP2, MCM10, OR7E2P,
HMMR, MARK1, FKBP4, ANKEF1, PLXNA3, GPSM2, SKA3, SPAG5, RMI1, LIN28A, CDCP1, WNT7B, LAT2, PKD2L1, NOX4, DENR, RACGAP1, TK1, SPP1, ATP11B, SUV39H2, ZNF367, NEMP1, EDEM3, ID2,
MAL2, ESPL1, FANCI, MELK, IFT70B, KIF4A, STX6, RRM2, RBM33, CENPU, CXADR, KATNAL1, JPT1, ZNF567, ING1, KIF14, SLC22A24, TFRC, PRLR, ASPM, CCNE1, UBE2T, RIF1, KRABD5, PUS7,
TYMS, MIF, SMG1, GINS1, ACKR2, SKA2, KRT8, AKR1A1, NETO1, TOM1L1, CADM1, CRABP2, PCLAF, CDH8, SIM2, CENPF, FANCC, DSCC1, CST6, ARL6IP6, GJB2, IDH2, WNK3, STYXL1, CSF2,
SLC19A1, TROAP, CLDN3, THNSL2, MCM6, SLC29A2, CCDC6, GTSE1, PGK1, CCNB1, NCBP1, RET, DQX1, SDS, CENPI, H2AC25, PPFIA1, FANCD2, CCND1, CHEK1, DLGAP5, EZH2, IQGAP3, VSTM2A, RGS16,
TRIM24, UHRF1, PMAIP1, MKI67, MCEMP1, PCSK6, TOP2A, NARF, NCAPG, CENPM, KIAA1549L, NUSAP1, CCNB2, TP53BP1, FBXO45, SRPK2, LMNB1, CLRN1-AS1, SOX11, HAPLN1, BRAF, FADS1, MAP3K13, YIPF6, LRRIQ3,
ZWINT, CDK1, HEATR3, SKA1, TRIM59, KIF2C, PTPRF, MCM8, PRC1, LSM4, SHCBP1, SGO2, ANLN, KIF15, FOXQ1, MDM2, P4HB, RRN3P3, CDC6, CYP2C9, TRIM11, GINS2, TMEM52B, BHLHE40, PHC3,
NEBL, ARNT2, MREG, PPEF1, HMGB3, SLC20A2, FEN1, C4B, C3orf52, PNPLA4, CCNA2, AURKA, HOXD1, TPX2, TESMIN, RPL39L, MCM4, ACTL10, NCAPG2, UNC45A, PLAUR, FIRRM, ALYREF, VEGFA, RUVBL1,
PTTG1, SLC50A1

Study: PMID:18338247
Link: http://genesigdb.org/genesigdb/signaturedetail.jsp?signatureId=18338247-SuppTable4A
